microRNA set: SNRPD1
Species: Homo sapiens
Database: miEAA, NPInter mature

microRNAs (1):
hsa-miR-615-3p
